resistance to chemicals: decreased (ravidomycin)
Saccharomyces cerevisiae S288C, Saccharomyces Genome Database phenotype annotations

Parent terms: is a resistance to chemicals: decreased

Genes whose perturbation gives this phenotype (21):
- PUS1 (pseudouridine synthase PUS1): null, homozygous diploid, systematic mutation set PMID:24360837
- DIA1 (Dia1p): null, homozygous diploid, systematic mutation set PMID:24360837
- RRF1 (Rrf1p): null, homozygous diploid, systematic mutation set PMID:24360837
- MYO5 (myosin 5): null, homozygous diploid, systematic mutation set PMID:24360837
- FBP26 (fructose-2,6-bisphosphatase): null, homozygous diploid, systematic mutation set PMID:24360837
- PAL1 (Pal1p): null, homozygous diploid, systematic mutation set PMID:24360837
- TDA5 (Tda5p): null, homozygous diploid, systematic mutation set PMID:24360837
- AAN1 (Aan1p): null, homozygous diploid, systematic mutation set PMID:24360837
- RKM4 (ribosomal lysine N-methyltransferase): null, homozygous diploid, systematic mutation set PMID:24360837
- VMS1 (Vms1p): null, homozygous diploid, systematic mutation set PMID:24360837
- RPL20A (60S ribosomal protein eL20 RPL20A): null, homozygous diploid, systematic mutation set PMID:24360837
- TMA19 (Tma19p): null, homozygous diploid, systematic mutation set PMID:24360837
- HXT12 (pseudo): null, homozygous diploid, systematic mutation set PMID:24360837
- STM1 (Stm1p): null, homozygous diploid, systematic mutation set PMID:24360837
- BEM4 (Bem4p): null, homozygous diploid, systematic mutation set PMID:24360837
- YPR146C: null, homozygous diploid, systematic mutation set PMID:24360837
- CHS5 (Chs5p): null, homozygous diploid, systematic mutation set PMID:24360837
- SSL2 (TFIIH/NER complex ATPase/helicase subunit SSL2): null, heterozygous diploid, systematic mutation set PMID:24360837
- NTG1 (bifunctional N-glycosylase/AP lyase NTG1): null, homozygous diploid, systematic mutation set PMID:24360837
- RPL12A (60S ribosomal protein uL11 RPL12A): null, homozygous diploid, systematic mutation set PMID:24360837
- ARP8 (Arp8p): null, homozygous diploid, systematic mutation set PMID:24360837
